Organism: Saccharomyces cerevisiae
Source: YeastEnrichr library GO Biological Process 2018
Set type: genes annotated to a Gene Ontology biological process

Genes (18):
CDC13 EBS1 EST1 EST2 EST3 HEK2 LCD1 OGG1 RAD50 RAP1 RFA1 RFA2 RFA3 RIF2 TBF1 TEL2 TEN1 TOP3

Set: telomere maintenance via telomere lengthening (GO:0010833)
